# StemCell_Fruehauf06_110genes

Organism: Homo sapiens
Source: GeneSigDB
Tissue: Stem Cell
Study organism: Human
Platform: affy_U133Plus2
Source paper: PMID 16863911, table11

Table 1. List of the 110 genes with differential expression (for increased expression: log2 ratio < 0.5  p < 0.0001; for decreased expression: log2 ratio > ?0.4  p < 0.0001) in AMD3100 + G-CSF-mobilized PBPC compared to G-CSF-mobilized cells *ÿExpression rate: logarithm to the basis 2. Positive values mean upregulation  negative values downregulation.  **ÿSignificance of the differential expression: negative logarithm of the p values

Genes (100):
MELK, FKBP5, ELL2, CD83, ZNF12, TUBB4B, MS4A3, NUF2, RNASE3, CLC, CDC42, MYNN, RYBP, KIF20A, MPO, FOS, PTGS2, FLT3, MS4A6A, MASP2, UHRF1, MYCN, CCND3, NUSAP1, ALOX5,
DLGAP5, TRIM13, RAPGEF6, LYZ, SUB1, KRAS, FUBP1, NFKBIA, EGR1, IL7R, MBNL1, KLF4, RGS18, FOSB, MYC, ID1, SRGN, GIMAP7, RRM2, ANXA1, IER2, H2BC12, ZBTB24, HECTD1, CXCR4,
CPSF6, IDH1, BCL10, ARIH2, RGCC, TOP2A, ETNK1, HMMR, MAMDC2, EGFR, DTL, CCNE2, SACM1L, CHD2, KIF11, H3-3B, PTX3, BUB1B, IRF8, CDK1, S100A8, FIGNL1, IFIH1, JCHAIN, AURKA,
BLNK, HBA1, GIMAP8, CLK4, HSPA1B, DNTT, SPTBN1, GPR183, RNASE2, KCTD12, PNP, ZNF451, TNFSF4, ARL5B, EGR3, CITED2, RP11-872D17.8, BHLHE40, CD200, HAPSTR1, DUSP6, TXNIP, DUSP1, RAD51AP1, HBB
